Set: Putative phosphatase regulatory subunit
Species: Homo sapiens
Database: Harmonizome dataset InterPro Predicted Protein Domain Annotations
Link: https://www.ebi.ac.uk/interpro/entry/IPR005036
Set type: protein domain
Association: protein-protein domain associations by sequence similarity to domain signatures
Measurement: association by computational motif search

Genes (7):
PPP1R3A PPP1R3B PPP1R3C PPP1R3D PPP1R3E PPP1R3F PPP1R3G
